Organism: Homo sapiens
Source: miEAA, miRBase Seed family mature

microRNAs (1):
hsa-miR-218-5p

microRNA set: UGUGCUU
